NCI-H1581
Homo sapiens, Harmonizome dataset COSMIC Cell Line Gene CNV Profiles

disease: large cell adenocarcinoma; non-small cell lung cancer (Cell Line Ontology, CLO_0008003)

Set type: cell line
Association: gene-cell line associations by copy number variation of gene across cell lines
Measurement: copy number variation by microarray

High copy number (9):
RNF5P1, TACC1, LINC03042, BAG4, FGFR1, PLPP5, NSD3, LETM2, DDHD2

Low copy number (14):
RAB9BP1, DEFB4A, FAM90A10, FAM90A7, DEFB107B, SPAG11A, DEFB107A, DEFB105A, ZNF705B, DEFB106A, SPAG11B, DEFB104B, DEFB4B, DEFB103A
